Compound: 3-bromo-7-nitroindazole
Species: Homo sapiens
Database: DSigDB
Evidence: PubChem bioassay activity

Targets (5):
- MAPT (microtubule associated protein tau)
- ALOX15 (arachidonate 15-lipoxygenase): Potency 12.5893 uM
- TDP1 (tyrosyl-DNA phosphodiesterase 1): Potency 31.6228 uM
- CYP3A4 (cytochrome P450 family 3 subfamily A member 4): Potency 12.5893 uM
- CYP1A2 (cytochrome P450 family 1 subfamily A member 2)
